15090461-Table1
Homo sapiens, Harmonizome dataset GeneSigDB Published Gene Signatures

Study: PMID:15090461
Link: http://genesigdb.org/genesigdb/signaturedetail.jsp?signatureId=15090461-Table1
Set type: PubMedID
Association: gene-PubMedID associations by PubMedID of publication reporting gene signature
Measurement: association by data aggregation

Genes (22):
SPAG9, ANKRD23, RBPMS, PRDM1, HOPX, LGALS2, H2BC21, KCNK17, LRRN1, NCKAP1, FXYD2, GASK1B, STMN2, EMCN, PRSS1, ZNF532, ESAM, ANK3, SPP1, CACHD1, PFN2, IGF2
